# Bainbridge-Ropers syndrome

Organism: Xenopus laevis
Source: Alliance of Genome Resources disease annotations
Evidence codes: IEA electronic annotation

A syndrome that is characterized by delayed psychomotor development, severe intellectual disability with poor or absent speech, hypotonia, feeding difficulties, poor growth, and dysmorphic facial features and that has material basis in heterozygous mutation in the ASXL3 gene on chromosome 18q12.

Associated genes (2):
- asxl3.L (ASXL transcriptional regulator 3 L homeolog): implicated via orthology, IEA based on ASXL3 (Hsa)
- asxl3.S (ASXL transcriptional regulator 3 S homeolog): implicated via orthology, IEA based on ASXL3 (Hsa)

Identifier: DOID:0080893
Synonyms: ASXL3-RELATED CONDITION; ASXL3-related disorder; BRPS; SEVERE FEEDING DIFFICULTIES-FAILURE TO THRIVE-MICROCEPHALY DUE TO ASXL3 DEFICIENCY SYNDROME
Parent terms: is a autosomal dominant disease; is a syndrome; is a Growth Disorders; is a Developmental Disabilities; is a Psychomotor Disorders
